Organism: Rattus norvegicus
Source: Gene Ontology annotations
Aspect: biological process
Evidence codes: IBA biological aspect of ancestor; IDA direct assay; IEA electronic annotation; ISO sequence orthology; ISS sequence or structural similarity

Genes annotated directly (5):
- Bax (BCL2 associated X, apoptosis regulator): involved in, IDA PMID:12460673
- Chchd5 (coiled-coil-helix-coiled-coil-helix domain containing 5): involved in, IBA
- Slc25a13 (solute carrier family 25 member 13): involved in, IEA; ISO
- Ndufs1 (NADH:ubiquinone oxidoreductase core subunit S1): involved in, IEA; ISO
- Nr4a3 (nuclear receptor subfamily 4, group A, member 3): involved in, ISS; ISO

Genes annotated directly: acts upstream of or within, ISO (10):
Abcc9, Bcl7a, Cyp1a2, Fbxo24, Foxk2, Jmjd8, Mfsd8, Nfatc3, Nfatc4, Slc25a25

Genes annotated directly: involved in, IEA (4):
- Coq10b (coenzyme Q10B)
- Coq10a (coenzyme Q10A)
- Sdha (succinate dehydrogenase complex flavoprotein subunit A)
- Sdhb (succinate dehydrogenase complex iron sulfur subunit B)

Genes annotated directly: involved in, ISO (4):
Lyrm7 mt-Nd4 Mtln Sdhaf4

Further genes annotated to more specific terms (231):
4933405O20Rikl, AABR07028748.1, AABR07071101.1, AC110981.1, Aco2, Adpgk, Adsl, Ahdc1, Aifm2, Ak2, Aldoa, Aldoart2, Aldob, Aldoc, Atp5f1a, Atp5f1b, Atp5f1c, Atp5f1d, Atp5f1e, Atp5me, Atp5mf, Atp5mg, Atp5pb, Atp5pd, Atp5pf,
Atp5po, Bcl2l13, Bdnf, Bid, Bloc1s1, Bpgm, C9h2orf69, Cat, Col6a1, Coq7, Coq9, Cox10, Cox4i1, Cox4i2, Cox5a, Cox5b, Cox6a1, Cox6a2, Cox6b1, Cox6b2, Cox6c, Cox7a1, Cox7a2, Cox7a2l, Cox7b,
Cox7b2, Cox7c, Cox7cl1, Cox8a, Cox8b, Cox8c, Cs, Cyc1, Cycs, Cycsl2, Cyct, Dguok, Dlat, Dld, Dlst, Eno1, Eno2, Eno3, Eno4, Enpp1, ENSRNOG00000062467, ENSRNOG00000063421, ENSRNOG00000066702, ENSRNOG00000066746, ENSRNOG00000069425,
ENSRNOG00000070267, Etfa, Etfb, Etfdh, Fabp1, Fh, Fkrp, Foxk1, Fxn, Galk1, Galt, Gapdh, Gapdhl10, Gapdhl2, Gapdhl3, Gapdhs, Gba1, Gck, Gpi, Hk1, Hk2, Hk3, Hkdc1, Hspa12a, Idh1,
Idh2, Idh3a, Idh3b, Idh3g, Immp2l, Kgd4, L2hgdh, Lipa, LOC100361008, LOC108352348, LOC120093241, LOC120096209, LOC120097699, LOC120101654, LOC120101714, LOC134480667, LOC134480898, LOC134481589, LOC134483923, LOC246267, Mdh1, Mdh2, Mfn2, Mims2, Mir100hgl,
Mir451a, Mpc1, Mpc2, Msh2, mt-Atp6, mt-Atp8, mt-Co1, mt-Co2, mt-Co3, mt-Cytb, mt-Nd1, mt-Nd2, mt-Nd3, mt-Nd4l, mt-Nd5, mt-Nd6, Mtch2, Mtfr1, Mtfr1l, Mtfr2, Mttp, Mup4l1, Mybbp1a, Ndp, Ndufa10,
Ndufa10l1, Ndufa11, Ndufa12, Ndufa5, Ndufa7, Ndufa8, Ndufb3, Ndufb3l1, Ndufb3l3, Ndufb6, Ndufb8, Ndufb9, Ndufc2, Ndufs2, Ndufs3, Ndufs4, Ndufs6, Ndufs7, Ndufs8, Ndufv1, Ndufv2, Ndufv3, Nit2, Ogdh, Ogdhl,
Oxa1l, Pank2, Pdha1, Pdha2, Pdhb, Pdhx, Pdk4, Pfkfb1, Pfkfb2, Pfkfb3, Pfkfb4, Pfkl, Pfkm, Pfkp, Pgam1, Pgam2, Pgk1, Pgk1l1, Pgk2, Pink1, Pklr, Pkm, Pkml1, Plec, Ppargc1a,
Pum2, Sdhaf2, Sdhc, Sdhd, Selenon, Sirt3, Slc25a51, Slc25a51l1, Slc25a52, Snca, Sod2, Stoml2, Sucla2, Suclg1, Suclg2, Tpi1, Tpi1l1, Tpi1l2, Ucn, Ucp2, Uqcc3, Uqcr10, Uqcr11, Uqcr11l1, Uqcrb,
Uqcrbl1, Uqcrc1, Uqcrfs1, Uqcrh, Uqcrq, Vps54

GO term: cellular respiration
The enzymatic release of energy from inorganic and organic compounds (especially carbohydrates and fats) which either requires oxygen (aerobic respiration) or does not (anaerobic respiration).
Identifier: GO:0045333
Synonyms: oxidative metabolic process; oxidative metabolism
Parent terms: is a energy derivation by oxidation of organic compounds
Child terms with annotated genes: aerobic respiration (223); respiratory electron transport chain (102)
